NDUFS8 (Homo sapiens): relations recorded in curated interaction databases

NDUFS8 interacts with ABCC2 (BioGRID) [PMID 22939629]; ACAD9 (BioGRID) [PMID 32877691]; ACTB (BioGRID) [PMID 31536960]; AFG3L2 (BioGRID) [PMID 26344197]; AIFM1 (IntAct/BioGRID) [PMID 29568061]; ANKRD34C (BioGRID) [PMID 31536960]; APOE (BioGRID) [PMID 31536960]; APOO (BioGRID) [PMID 32877691]; ARMCX3 (BioGRID) [PMID 31536960]; ASPH (BioGRID) [PMID 31536960]; ATP2A2 (BioGRID) [PMID 31536960]; ATP5F1B (BioGRID) [PMID 31536960]; ATP5F1C (BioGRID) [PMID 31536960]; ATP6V1A (BioGRID) [PMID 31536960]; ATP6V1B2 (BioGRID) [PMID 31536960]; ATP6V1E1 (BioGRID) [PMID 26344197, 31536960]; AUH (BioGRID) [PMID 32877691]; AURKAIP1 (IntAct/BioGRID) [PMID 29568061]; BCKDHA (BioGRID) [PMID 31536960]; BIRC3 (BioGRID) [PMID 30948266]; C15orf48 (BioGRID) [PMID 27499296]; C1QBP (BioGRID) [PMID 32877691]; C8orf82 (BioGRID) [PMID 32877691]; C9orf78 (BioGRID) [PMID 35241646]; CANX (BioGRID) [PMID 31536960].
NDUFS8 interacts with CCDC90B (BioGRID) [PMID 32877691]; CDC42 (BioGRID) [PMID 31871319]; CEP128 (IntAct/BioGRID) [PMID 26638075]; CFTR (IntAct) [PMID 36012204]; CHCHD1 (BioGRID) [PMID 32877691]; CHST8 (BioGRID) [PMID 33961781]; CLEC16A (BioGRID) [PMID 36538041]; CLPB (BioGRID) [PMID 32877691]; CLPP (BioGRID) [PMID 31056398, 32628020]; COA3 (BioGRID) [PMID 31536960]; COQ9 (BioGRID) [PMID 27499296]; CORO1C (BioGRID) [PMID 31536960]; COX14 (IntAct/BioGRID) [PMID 29568061]; COX15 (BioGRID) [PMID 22939629, 32877691]; COX4I1 (BioGRID) [PMID 31536960, 34079125]; COX7A2 (BioGRID) [PMID 31536960]; COX7A2L (BioGRID) [PMID 31536960]; COX7C (BioGRID) [PMID 31536960]; CPT1A (BioGRID) [PMID 31536960]; CRYZ (BioGRID) [PMID 32877691]; CS (BioGRID) [PMID 32877691]; CUL3 (BioGRID) [PMID 35563538]; CYC1 (BioGRID) [PMID 22939629, 26344197, 31536960]; DDRGK1 (BioGRID) [PMID 32807901]; DDX28 (BioGRID) [PMID 32877691].
NDUFS8 interacts with DHODH (BioGRID) [PMID 22939629]; DHX30 (BioGRID) [PMID 32877691]; DIABLO (BioGRID) [PMID 32877691]; DNAJA3 (BioGRID) [PMID 33957083]; DNAJC11 (BioGRID) [PMID 31536960]; DNAJC15 (BioGRID) [PMID 33957083]; DNAJC19 (BioGRID) [PMID 33957083]; DNAJC28 (BioGRID) [PMID 33957083]; DNAJC30 (BioGRID) [PMID 33957083, 33961781]; DUSP8 (BioGRID) [PMID 27432908]; ECSIT (IntAct/BioGRID) [PMID 26186194, 28514442, 33961781]; EEF2 (BioGRID) [PMID 31536960]; EFTUD2 (BioGRID) [PMID 28515276]; EGLN3 (BioGRID) [PMID 26972000]; EMC2 (BioGRID) [PMID 31536960]; EMC4 (BioGRID) [PMID 31536960]; EMC8 (BioGRID) [PMID 31536960]; ESR1 (IntAct/BioGRID) [PMID 31527615]; ESR2 (BioGRID) [PMID 29509190]; EXD2 (BioGRID) [PMID 32877691]; FASTKD2 (BioGRID) [PMID 32877691]; FASTKD3 (BioGRID) [PMID 32877691]; FASTKD5 (BioGRID) [PMID 32877691]; FHIP1B (IntAct) [PMID 34882091]; FHIP2B (IntAct) [PMID 34882091].
NDUFS8 interacts with FOXA1 (BioGRID) [PMID 30572598]; GATD3 (BioGRID) [PMID 32877691]; GEM (IntAct/BioGRID) [PMID 18230642, 18624398]; GFM1 (BioGRID) [PMID 32877691]; GFM2 (BioGRID) [PMID 32877691]; GOLT1B (IntAct/BioGRID) [PMID 26496610]; GRSF1 (BioGRID) [PMID 29395067, 32877691]; H4C1 (BioGRID) [PMID 30804502]; H4C11 (BioGRID) [PMID 30804502]; H4C12 (BioGRID) [PMID 30804502]; H4C13 (BioGRID) [PMID 30804502]; H4C14 (BioGRID) [PMID 30804502]; H4C15 (BioGRID) [PMID 30804502]; H4C16 (BioGRID) [PMID 30804502]; H4C2 (BioGRID) [PMID 30804502]; H4C3 (BioGRID) [PMID 30804502]; H4C4 (BioGRID) [PMID 30804502]; H4C5 (BioGRID) [PMID 30804502]; H4C6 (BioGRID) [PMID 30804502]; H4C8 (BioGRID) [PMID 30804502]; H4C9 (BioGRID) [PMID 30804502]; HADHA (BioGRID) [PMID 31536960]; HADHB (BioGRID) [PMID 31536960]; HINT2 (BioGRID) [PMID 32877691]; HMOX2 (BioGRID) [PMID 31536960].
NDUFS8 interacts with HSCB (IntAct/BioGRID) [PMID 28380382, 33957083]; HSP90B1 (BioGRID) [PMID 31536960]; HSPA9 (BioGRID) [PMID 22939629, 33957083]; HSPD1 (IntAct/BioGRID) [PMID 29568061]; HTRA2 (IntAct/BioGRID) [PMID 31617661]; IMMP1L (IntAct/BioGRID) [PMID 31617661]; IMMP2L (IntAct/BioGRID) [PMID 31617661]; IMMT (BioGRID) [PMID 31536960]; JUN (IntAct) [PMID 25609649]; LACTB (IntAct/BioGRID) [PMID 31617661]; LMBR1L (BioGRID) [PMID 31073040]; LONP1 (BioGRID) [PMID 31536960, 32877691]; LRPPRC (BioGRID) [PMID 31536960, 32877691]; LRRC59 (BioGRID) [PMID 31536960]; LRRK2 (IntAct) [PMID 31046837]; MAD2L2 (BioGRID) [PMID 30022168]; MAP1LC3B (BioGRID) [PMID 33545068]; MAPT (BioGRID) [PMID 36634849]; MCCC2 (BioGRID) [PMID 31536960]; MCU (BioGRID) [PMID 32877691]; MCUB (BioGRID) [PMID 32877691]; MCUR1 (BioGRID) [PMID 32877691]; MDH2 (BioGRID) [PMID 32877691]; METTL15 (BioGRID) [PMID 32877691]; METTL17 (BioGRID) [PMID 32877691].
NDUFS8 interacts with MGST3 (IntAct) [PMID 29568061]; MLH1 (IntAct) [PMID 20706999]; MPV17 (BioGRID) [PMID 22939629]; MRM1 (BioGRID) [PMID 29568061]; MRPL11 (BioGRID) [PMID 32877691]; MRPL58 (IntAct/BioGRID) [PMID 20186120, 32877691]; MRPS12 (BioGRID) [PMID 32877691]; MRPS26 (BioGRID) [PMID 32877691]; MRRF (BioGRID) [PMID 32877691]; MT-CO2 (BioGRID) [PMID 31536960]; MT-ND1 (IntAct) [PMID 19688755]; MT-ND4 (IntAct) [PMID 19688755]; MTCH2 (BioGRID) [PMID 31536960]; MTERF3 (BioGRID) [PMID 32877691]; MTFMT (BioGRID) [PMID 32877691]; MTG1 (BioGRID) [PMID 32877691]; MTG2 (BioGRID) [PMID 32877691]; MTIF2 (BioGRID) [PMID 32877691]; MTIF3 (BioGRID) [PMID 32877691]; MTMR12 (BioGRID) [PMID 27432908]; MTNAP1 (BioGRID) [PMID 32877691]; MTRES1 (BioGRID) [PMID 32877691]; MTRF1 (BioGRID) [PMID 32877691]; MTRF1L (BioGRID) [PMID 32877691]; MTRFR (BioGRID) [PMID 32877691].
NDUFS8 interacts with MYL12A (BioGRID) [PMID 31536960]; NCAPD3 (IntAct) [PMID 29028794]; NDUFA1 (BioGRID) [PMID 33961781]; NDUFA10 (IntAct) [PMID 19688755]; NDUFA11 (IntAct/BioGRID) [PMID 19688755, 24344204]; NDUFA12 (IntAct/BioGRID) [PMID 19688755, 24344204, 26344197]; NDUFA13 (IntAct/BioGRID) [PMID 19688755, 28514442, 33961781]; NDUFA2 (IntAct) [PMID 19688755]; NDUFA4 (IntAct/BioGRID) [PMID 19688755, 27499296]; NDUFA5 (IntAct/BioGRID) [PMID 19688755, 31536960]; NDUFA6 (IntAct/BioGRID) [PMID 12611891, 19688755, 31536960]; NDUFA7 (IntAct/BioGRID) [PMID 19688755, 33961781]; NDUFA8 (IntAct/BioGRID) [PMID 19688755, 26186194, 28514442, 31536960, 33961781]; NDUFA9 (IntAct/BioGRID) [PMID 19688755, 24344204, 31536960]; NDUFAF3 (IntAct/BioGRID) [PMID 22939629, 24344204]; NDUFAF4 (BioGRID) [PMID 27499296, 33961781]; NDUFB10 (IntAct/BioGRID) [PMID 19688755, 31536960]; NDUFB11 (IntAct/BioGRID) [PMID 19688755, 28514442, 33961781]; NDUFB3 (IntAct/BioGRID) [PMID 19688755, 33961781]; NDUFB5 (IntAct/BioGRID) [PMID 19688755, 33961781]; NDUFB7 (IntAct/BioGRID) [PMID 19688755, 33961781]; NDUFB8 (IntAct/BioGRID) [PMID 19688755, 31536960]; NDUFB9 (IntAct/BioGRID) [PMID 19688755, 31536960]; NDUFC2 (IntAct) [PMID 19688755]; NDUFS1 (IntAct/BioGRID) [PMID 19688755, 22939629, 31536960].
NDUFS8 interacts with NDUFS2 (IntAct/BioGRID/HPRD) [PMID 15250827, 19688755, 22939629, 31536960]; NDUFS3 (IntAct/BioGRID/HPRD) [PMID 15250827, 19688755, 22939629, 24344204, 26186194, 26344197 and 4 more]; NDUFS4 (IntAct/BioGRID) [PMID 19688755, 24344204]; NDUFS5 (IntAct/BioGRID) [PMID 19688755, 24344204, 31536960, 33961781]; NDUFS6 (IntAct/BioGRID) [PMID 19688755, 22939629, 24344204, 28514442, 31536960, 33961781]; NDUFS7 (IntAct/BioGRID) [PMID 19688755, 22939629, 24344204, 28514442, 31536960, 33961781]; NDUFV1 (IntAct/BioGRID) [PMID 19688755, 22939629, 24344204, 31536960]; NDUFV2 (IntAct/BioGRID) [PMID 19688755, 22939629, 33961781]; NDUFV3 (IntAct/BioGRID) [PMID 19688755, 33961781]; NGRN (BioGRID) [PMID 32877691]; NIPSNAP1 (BioGRID) [PMID 31536960]; NNT (BioGRID) [PMID 31536960]; OCIAD1 (BioGRID) [PMID 27499296, 32877691]; OGDH (BioGRID) [PMID 31536960]; OPA1 (BioGRID) [PMID 22939629]; OTC (BioGRID) [PMID 32877691]; OTULINL (BioGRID) [PMID 31056421]; P4HA1 (BioGRID) [PMID 31536960]; P4HB (BioGRID) [PMID 31536960]; PARL (IntAct/BioGRID) [PMID 31617661]; PCCB (BioGRID) [PMID 31536960]; PCNA (IntAct) [PMID 26030842]; PDHA1 (BioGRID) [PMID 31536960]; PDHB (BioGRID) [PMID 31536960]; PHB1 (BioGRID/HPRD) [PMID 15250827, 31536960].
NDUFS8 interacts with PHB2 (BioGRID) [PMID 26344197, 31536960]; PLEKHA4 (BioGRID) [PMID 31091453]; PMPCA (BioGRID) [PMID 32877691]; PMPCB (BioGRID) [PMID 32877691]; POR (BioGRID) [PMID 31536960]; PSEN1 (BioGRID) [PMID 22939629]; PSME3 (BioGRID) [PMID 29934401]; RAB1A (BioGRID) [PMID 26344197]; RAB1B (BioGRID) [PMID 26344197]; RAB5B (BioGRID) [PMID 22939629]; RAB5IF (BioGRID) [PMID 31536960]; RCN2 (BioGRID) [PMID 31536960]; RECQL4 (BioGRID) [PMID 29229926]; RHOA (BioGRID) [PMID 31871319]; RHOG (BioGRID) [PMID 31871319]; RHOT2 (BioGRID) [PMID 22939629]; RMND1 (BioGRID) [PMID 32877691]; RPLP0 (BioGRID) [PMID 22939629]; RPUSD3 (BioGRID) [PMID 32877691]; RPUSD4 (BioGRID) [PMID 32877691]; RUFY1 (BioGRID) [PMID 36282215]; SAMM50 (BioGRID) [PMID 22939629]; SCCPDH (BioGRID) [PMID 31536960]; SDHA (BioGRID) [PMID 22939629]; SDHB (BioGRID) [PMID 26344197].
NDUFS8 interacts with SFXN1 (IntAct/BioGRID) [PMID 29568061]; SLC25A3 (BioGRID) [PMID 26344197]; SLC25A51 (BioGRID) [PMID 32877691]; SLIRP (BioGRID) [PMID 32877691]; SNAI1 (BioGRID) [PMID 29331416]; SNCA (BioGRID) [PMID 36634849]; SSBP1 (BioGRID) [PMID 32877691]; SURF1 (BioGRID) [PMID 22939629, 32877691]; TACO1 (BioGRID) [PMID 32877691]; TBRG4 (BioGRID) [PMID 32877691]; TCTN2 (IntAct/BioGRID) [PMID 26638075]; TCTN3 (IntAct/BioGRID) [PMID 26638075]; TEFM (BioGRID) [PMID 32877691]; TFAM (BioGRID) [PMID 32877691]; TIMM29 (BioGRID) [PMID 32877691]; TIMMDC1 (IntAct/BioGRID) [PMID 24344204, 33961781]; TMEM17 (IntAct/BioGRID) [PMID 26638075]; TMEM70 (BioGRID) [PMID 32877691]; TNIP2 (BioGRID) [PMID 27609421]; TOMM22 (BioGRID) [PMID 31536960]; TOMM40 (BioGRID) [PMID 31536960]; TOMM5 (BioGRID) [PMID 31536960]; TPP1 (BioGRID) [PMID 31536960]; TRMT61B (IntAct/BioGRID) [PMID 29568061]; TRUB2 (BioGRID) [PMID 32877691].
NDUFS8 interacts with TSFM (BioGRID) [PMID 32877691]; TUFM (BioGRID) [PMID 31536960, 32877691]; UBC (BioGRID) [PMID 28190767]; UNC93B1 (IntAct/BioGRID) [PMID 30833792]; UQCRC1 (BioGRID) [PMID 31536960]; UQCRC2 (BioGRID) [PMID 26344197, 31536960]; UQCRH (BioGRID) [PMID 31536960]; UQCRQ (BioGRID) [PMID 26344197, 31536960]; USP11 (BioGRID) [PMID 36490346]; VAPA (IntAct/BioGRID) [PMID 26496610]; VCP (BioGRID) [PMID 31536960]; VDAC1 (BioGRID) [PMID 31536960]; VDAC2 (BioGRID) [PMID 31536960]; VDAC3 (BioGRID) [PMID 26344197, 31536960]; VIRMA (BioGRID) [PMID 29507755]; VWA8 (BioGRID) [PMID 32877691]; ZNF782 (BioGRID) [PMID 31536960]; ZRANB1 (BioGRID) [PMID 35944360].
NDUFS8 is affected by FAD (IntAct) [PMID 14681455, 16756485, 16828051, 24344204, 30030361]; FMN(3-) (IntAct) [PMID 14681455, 16756485, 16828051, 24344204, 30030361]; Fe2S2 iron-sulfur cluster (IntAct) [PMID 14681455, 16756485, 16828051, 24344204, 30030361]; Fe4S4 iron-sulfur cluster (IntAct) [PMID 14681455, 16756485, 16828051, 24344204, 30030361]; iron-sulfur cluster (IntAct) [PMID 14681455, 16756485, 16828051, 24344204, 30030361].
NDUFS8 is in a complex with MT-ND1 (IntAct/CORUM) [PMID 12611891, 14681455, 16756485, 16828051, 24344204, 30030361]; MT-ND2 (IntAct/CORUM) [PMID 12611891, 14681455, 16756485, 16828051, 24344204, 30030361]; MT-ND3 (IntAct/CORUM) [PMID 12611891, 14681455, 16756485, 16828051, 24344204, 30030361]; MT-ND4 (IntAct) [PMID 14681455, 16756485, 16828051, 24344204, 30030361]; MT-ND4L (IntAct/CORUM) [PMID 12611891, 14681455, 16756485, 16828051, 24344204, 30030361]; MT-ND5 (IntAct/CORUM) [PMID 12611891, 14681455, 16756485, 16828051, 24344204, 30030361]; MT-ND6 (IntAct/CORUM) [PMID 12611891, 14681455, 16756485, 16828051, 24344204, 30030361]; NDUFA1 (IntAct/CORUM) [PMID 12611891, 14681455, 16756485, 16828051, 24344204, 30030361]; NDUFA10 (IntAct/CORUM) [PMID 12611891, 14681455, 16756485, 16828051, 24344204, 30030361]; NDUFA11 (IntAct/CORUM) [PMID 12611891, 14681455, 15317750, 16756485, 16828051, 24344204 and 1 more]; NDUFA12 (IntAct/CORUM) [PMID 12611891, 14681455, 15317750, 16756485, 16828051, 24344204 and 1 more]; NDUFA13 (IntAct/CORUM) [PMID 12611891, 14681455, 15317750, 16756485, 16828051, 24344204 and 1 more]; NDUFA2 (IntAct/CORUM) [PMID 12611891, 14681455, 15317750, 16756485, 16828051, 24344204 and 1 more]; NDUFA3 (IntAct/CORUM) [PMID 12611891, 14681455, 16756485, 16828051, 24344204, 30030361]; NDUFA4 (CORUM) [PMID 12611891]; NDUFA5 (IntAct/CORUM) [PMID 12611891, 14681455, 15317750, 16756485, 16828051, 24344204 and 1 more]; NDUFA6 (IntAct/CORUM) [PMID 12611891, 14681455, 16756485, 16828051, 24344204, 30030361]; NDUFA7 (IntAct/CORUM) [PMID 12611891, 14681455, 15317750, 16756485, 16828051, 24344204 and 1 more]; NDUFA8 (IntAct/CORUM) [PMID 12611891, 14681455, 16756485, 16828051, 24344204, 30030361]; NDUFA9 (IntAct/CORUM) [PMID 12611891, 14681455, 16756485, 16828051, 24344204, 30030361]; NDUFAB1 (IntAct/CORUM) [PMID 12611891, 14681455, 16756485, 16828051, 24344204, 30030361]; NDUFB1 (IntAct/CORUM) [PMID 12611891, 14681455, 16756485, 16828051, 24344204, 30030361]; NDUFB10 (IntAct/CORUM) [PMID 12611891, 14681455, 16756485, 16828051, 24344204, 30030361]; NDUFB11 (IntAct/CORUM) [PMID 12611891, 14681455, 16756485, 16828051, 24344204, 30030361]; NDUFB2 (IntAct/CORUM) [PMID 12611891, 14681455, 16756485, 16828051, 24344204, 30030361].
NDUFS8 is in a complex with NDUFB3 (IntAct/CORUM) [PMID 12611891, 14681455, 16756485, 16828051, 24344204, 30030361]; NDUFB4 (IntAct/CORUM) [PMID 12611891, 14681455, 16756485, 16828051, 24344204, 30030361]; NDUFB5 (IntAct/CORUM) [PMID 12611891, 14681455, 16756485, 16828051, 24344204, 30030361]; NDUFB6 (IntAct/CORUM) [PMID 12611891, 14681455, 16756485, 16828051, 24344204, 30030361]; NDUFB7 (IntAct/CORUM) [PMID 12611891, 14681455, 16756485, 16828051, 24344204, 30030361]; NDUFB8 (IntAct/CORUM) [PMID 12611891, 14681455, 16756485, 16828051, 24344204, 30030361]; NDUFB9 (IntAct/CORUM) [PMID 12611891, 14681455, 16756485, 16828051, 24344204, 30030361]; NDUFC1 (IntAct/CORUM) [PMID 12611891, 14681455, 16756485, 16828051, 24344204, 30030361]; NDUFC2 (IntAct/CORUM) [PMID 12611891, 14681455, 16756485, 16828051, 24344204, 30030361]; NDUFS1 (IntAct/CORUM) [PMID 12611891, 14681455, 15317750, 16756485, 16828051, 24344204 and 1 more]; NDUFS2 (IntAct/CORUM) [PMID 12611891, 14681455, 15317750, 16756485, 16828051, 24344204 and 1 more]; NDUFS3 (IntAct/CORUM) [PMID 12611891, 14681455, 15317750, 16756485, 16828051, 24344204 and 1 more]; NDUFS4 (IntAct/CORUM) [PMID 12611891, 14681455, 15317750, 16756485, 16828051, 24344204 and 1 more]; NDUFS5 (IntAct/CORUM) [PMID 12611891, 14681455, 16756485, 16828051, 24344204, 30030361]; NDUFS6 (IntAct/CORUM) [PMID 12611891, 14681455, 15317750, 16756485, 16828051, 24344204 and 1 more]; NDUFS7 (IntAct/CORUM) [PMID 12611891, 14681455, 15317750, 16756485, 16828051, 24344204 and 1 more]; NDUFV1 (IntAct/CORUM) [PMID 12611891, 14681455, 15317750, 16756485, 16828051, 24344204 and 1 more]; NDUFV2 (IntAct/CORUM) [PMID 12611891, 14681455, 15317750, 16756485, 16828051, 24344204 and 1 more]; NDUFV3 (IntAct/CORUM) [PMID 12611891, 14681455, 15317750, 16756485, 16828051, 24344204 and 1 more].